Centrocecal scotoma
Homo sapiens, Human Phenotype Ontology gene annotations

A scotoma (area of diminished vision within the visual field) located between the central point of fixation and the blind spot with a roughly horizontal oval shape.

Identifier: HP:0000576
Parent terms: is a Scotoma

Genes with this phenotype in their diseases (13):
- MT-CO1 (mitochondrially encoded cytochrome c oxidase I): Leber hereditary optic neuropathy (ORPHA:104, frequent)
- MT-ND4 (mitochondrially encoded NADH dehydrogenase 4): Leber hereditary optic neuropathy (OMIM:535000); Leber hereditary optic neuropathy (ORPHA:104, frequent)
- MT-ND6 (mitochondrially encoded NADH dehydrogenase 6): Leber hereditary optic neuropathy (OMIM:535000); Leber hereditary optic neuropathy (ORPHA:104, frequent)
- MT-ATP6 (mitochondrially encoded ATP synthase 6): Leber hereditary optic neuropathy (OMIM:535000); Leber hereditary optic neuropathy (ORPHA:104, frequent)
- MT-ND5 (mitochondrially encoded NADH dehydrogenase 5): Leber hereditary optic neuropathy (OMIM:535000); Leber hereditary optic neuropathy (ORPHA:104, frequent)
- MT-ND4L (mitochondrially encoded NADH 4L dehydrogenase): Leber hereditary optic neuropathy (OMIM:535000); Leber hereditary optic neuropathy (ORPHA:104, frequent)
- MT-CO3 (mitochondrially encoded cytochrome c oxidase III): Leber hereditary optic neuropathy (OMIM:535000); Leber hereditary optic neuropathy (ORPHA:104, frequent)
- OPA1 (OPA1 mitochondrial dynamin like GTPase): optic atrophy with or without deafness, ophthalmoplegia, myopathy, ataxia, and neuropathy (OMIM:125250); autosomal dominant optic atrophy, classic form (OMIM:165500)
- DNAJC30 (DnaJ heat shock protein family (Hsp40) member C30): Leber hereditary optic neuropathy (ORPHA:104, frequent)
- MT-CYB (mitochondrially encoded cytochrome b): Leber hereditary optic neuropathy (OMIM:535000); Leber hereditary optic neuropathy (ORPHA:104, frequent)
- NDUFS2 (NADH:ubiquinone oxidoreductase core subunit S2): Leber Hereditary Optic Neuropathy, Autosomal Recessive  2 (OMIM:620569, 3/3); Leber hereditary optic neuropathy (ORPHA:104, frequent)
- MT-ND1 (mitochondrially encoded NADH dehydrogenase 1): Leber hereditary optic neuropathy (OMIM:535000); Leber hereditary optic neuropathy (ORPHA:104, frequent)
- MT-ND2 (mitochondrially encoded NADH dehydrogenase 2): Leber hereditary optic neuropathy (OMIM:535000); Leber hereditary optic neuropathy (ORPHA:104, frequent)
